Organism: Homo sapiens
Source: Probes & Drugs

Targets (6):
- CA5A (carbonic anhydrase 5A): biochemical pActivity 10.7
- CA9 (carbonic anhydrase 9): biochemical pActivity 5.16
- CA2 (carbonic anhydrase 2): biochemical pActivity 4.4
- CA5B (carbonic anhydrase 5B): biochemical pActivity 10.7
- CA1 (carbonic anhydrase 1): biochemical pActivity 6.22
- CA15: biochemical pActivity 5.04

Compound: L-aspartic acid
